microRNA set: catecholamine secretion
Species: Homo sapiens
Database: miEAA, miRPathDB GO Biological process mature

microRNAs (2):
- hsa-miR-153-3p
- hsa-miR-448
